Organism: Homo sapiens
Source: ChEA3 tissue library, liver
Content: genes co-expressed with the factor in samples of this tissue

Co-expressed genes (300):
CST9, GPR139, RP11-557C9.1, NKAIN1, BRIX1P1, CTD-2008P7.6, PXDNL, RP11-575N15.1, SDK2, RP11-88E18.1, WASF5P, RP11-16O13.1, PGR, RGS22, PRLR, ESR1, DACH1, TNRC18P1, ERBB4, TESMIN, CHCHD3P1, PHF21B, TBC1D9, TRPS1, HCAR1,
GATA3, ZNF107, HOXB13, ZNF415P1, ADCY1, ARHGAP35, RIMS1, VWA2, ITIH6, PRR12, RP11-124L9.2, HIVEP3, BPTF, CTD-2046J7.1, ABO, EVL, THSD4, HNRNPA1P14, BCAS3, RAD17P1, ZNF610, RP11-115D7.3, REPS2, PRR36, TPSG1,
PRKACB, ARSG, RP11-486B10.4, ZNF808, ZNF83, TEAD2, ZNF138, SLC39A6, ZNF680P1, USP17L19, SRGAP1, RP11-376N17.4, CBX1P2, ZNF92, GRAMD4P8, CTPS2, SYCP2, ELAPOR1, ADGRV1, GREB1L, OR4C5, CTB-179I1.2, LRGUK, IRX5, ARHGEF38,
PREX1, GARIN3P1, CACNG4, MED13, MED13L, ZNF473, CASZ1, MRTFB, ZMYND8, RP11-1264N5.1, SERTAD4, AL121578.5, MYB, MTND2P31, NCKAP5, CELSR2, NAALADL2, AL050303.11, SRPK2, ZNF701, FTH1P2, SYAP1, OSBPL9P4, PPM1D, FOXA1,
MPPED2, SNRNP70, GUCY1B2, RP11-589F5.4, FSIP1, FAM222B, RP11-269G24.8, PIK3R3, BCL2, ARID2, MAST2, MAPT, CMYA5, TXLNG, ZNF525, ZNF611, APPBP2, SHC4, PROB1, DISP3, COL27A1, SYMPK, SLC25A39P1, TANC2, NUFIP2,
KB-1562D12.2, SHANK2, ZFHX2, TLK2, CRACR2A, GUSBP3, ZNF117, ALMS1, INPP4B, ZNF480, IGF1R, MTA3, DNAI1, HS6ST3, AC004813.1, SYTL2, SLC4A7, VGLL2, VAV3, TACC2, PTGER3, KMT2C, MTND2P26, CHD6, C1QBPP2,
MYO6, ANKRD50, ZNF836, ZNF137P, AL136097.1, ZNF609, CH17-64J14.4, KLF8, ERV3-1, USP17L20, NCOA6, ARID1A, HEATR6, PCDHA5, RP11-311D14.1, MROH4P, CNOT3, SNRPGP16, SLC2A3P2, TFCP2L1, SPAG17, ZNF528, CACNA2D2, TTC39A, TACR1,
ZNF160, NIBAN1, FRYL, RP11-788M5.3, NEBL, SARM1, INPP5J, SHROOM3, SPDEF, POTEI, PCDHA1, ARHGAP8, PCDHA9, MTND5P29, ZNF766, LDLRAD4, RERE, AC012513.4, ZNF43, CDKL5, TMA16P2, ZNF736, TRIM36, DPRXP4, MTCO3P1,
BCLAF3, HNRNPUP1, RP5-981L23.2, FLT3, RPS20P15, NFIC, RP11-577N1.2, RPL32P35, ZNF519P3, ARHGAP32, MOSPD2, OR4S1, OR4C3, KDM5B, ZNF334, KCTD15, MTND1P11, RP11-667F9.1, AC073333.1, FAM106DP, AC136352.1, ADAM22, MTCL2, NR2E3, KRTAP4-16,
NSRP1, RP11-345P4.6, RP11-98J23.1, PCDHGA5, OR5BJ1P, PAPOLB, TET2, RERG, CRIP1P4, RP11-497H16.5, BICRAL, SUPT6H, GARIN6, FRG1KP, PCDHGB1, MTND1P32, ZNF840P, BARX2, ABCA3, EP300, TRPM4, TLE3, ARFGEF3, MYPOP, ZNF532,
SERTM2, PCDHGB9P, CST9LP2, ZNF663P, SHROOM2, RHOH, RP11-124L9.1, DDX3P1, ANKRD36B, CELSR1, POTEKP, RIMS4, GAMTP2, ZNF813, HOXC4, TMC4, ZNF415, RP4-551E13.2, PCDHGA9, PCDHA8, ZNF765, SIX4, SUN5, APBB2, RPS6KB1,
ZNF827, ERBB3, SEPTIN3, ANKRD36, KAT6B, ZNF72BP, SLC35E2B, GSE1, PCDHGB8P, GSTCD, SLC25A23, AF111168.1, CD44, SPATA31E2P, KRT8P2, GRXCR1, TTC6, HCFC2P1, AC144838.2, CPXCR1, KRT18P55, KDM4B, STH, DUX4L18, OR14A16

Transcription factor: NHLH2 (nescient helix-loop-helix 2)
